Organism: Homo sapiens
Source: Enrichr library DisGeNET
Set type: genes associated with a disease
Resource: https://www.disgenet.org

Genes (13):
ACOT7, ACTBL2, ACTG1, ACTG2, CALM1, CALM2, CALM3, FHL5, HLA-C, KRT20, POTEKP, POTEM, SERPINA3

Gene list: Whooping cough due to unspecified organism
